Marginal, Stria vascularis
Mus musculus, singleCellBase

Papers: Single Cell and Single Nucleus RNA-Seq Reveal Cellular Heterogeneity and Homeostatic Regulatory Networks in Adult Mouse Stria Vascularis
Tissue: Stria vascularis

Markers, PMID 31920542 (4):
- Abcg1 (ATP binding cassette subfamily G member 1)
- Heyl (hairy/enhancer-of-split related with YRPW motif-like)
- Kcne1 (potassium voltage-gated channel, Isk-related subfamily, member 1)
- Kcnq1 (potassium voltage-gated channel, subfamily Q, member 1)
